# death effector domain binding

Organism: Bos taurus
Source: Gene Ontology annotations
Aspect: molecular function
Evidence codes: IEA electronic annotation

Binding to a DED domain (death effector domain) of a protein, a homotypic protein interaction module composed of a bundle of six alpha-helices that is related in structure to the death domain (DD).

Genes annotated directly (2):
- FADD (Fas associated via death domain): enables, IEA
- NOL3 (nucleolar protein 3): enables, IEA

Identifier: GO:0035877
Synonyms: DED binding
Parent terms: is a protein domain specific binding
